Organism: Mus musculus
Source: Gene Ontology annotations
Aspect: biological process
Evidence codes: IEA electronic annotation; ISO sequence orthology

Genes annotated directly (1):
- Ncoa1 (nuclear receptor coactivator 1): involved in, IEA; ISO

GO term: positive regulation of transcription from RNA polymerase II promoter by galactose
Any process involving galactose that activates or increases the rate of transcription from an RNA polymerase II promoter.
Identifier: GO:0000435
Synonyms: up regulation of transcription from RNA polymerase II promoter by galactose; up-regulation of transcription from RNA polymerase II promoter by galactose; upregulation of transcription from RNA polymerase II promoter by galactose
Parent terms: is a positive regulation of transcription by galactose; is a regulation of transcription from RNA polymerase II promoter by galactose; is a carbon catabolite activation of transcription from RNA polymerase II promoter
